PAX3 (paired box 3)
Homo sapiens, ChEA3 tissue library, prostate

Content: genes co-expressed with the factor in samples of this tissue

Co-expressed genes (300):
RP11-114M5.3 ZSWIM2 SMYD1 RP11-402J7.2 RPL32P9 NOX3 OR6N1 ASB10 PPP1R3A HJV ACTA1 PF4V1 MYL1 TMEM244 XIRP2 PPDPFL TRBV6-4 TRBV21-1 TNNC1 RP11-89M20.1 DEFT1P2 RP11-134G8.2 TRBJ2-2 RP11-96A1.4 RP11-554D15.2
CTD-2367A17.1 LMOD2 FERD3L TRBJ2-2P TRBV7-4 TRBV7-3 RP1-229K20.5 OR5K2 RP11-513O17.1 TRBV6-1 TRBV6-6 TRBJ2-6 TRBV4-3 GS1-388B5.1 AC018735.1 AF228730.8 HIGD1AP11 MTCO2P33 CTD-2186M15.1 HSPB3 OR10AC1 KLHL41 TINAG RP11-210H10__A.1 VGLL2
OR6K4P RTP2 MYOZ2 RP11-59O2.1 LINC03043 APOBEC2 ARMH2 TRBV4-1 AC008427.2 KLHL40 TRBV5-1 CLEC2L TRBV11-1 DGAT2L7P AKR1D1P1 AC080125.1 TRIM60P17 MYL3 RP3-391O22.1 DCANP1 GLULP5 RP11-815N9.2 TNNI1 MIX23P1 CASQ1
TBXT C6orf58 PPP1R17 TRBV3-1 LHX8 RP11-451G4.2 CHRNA6 NCF1B AC073850.6 GSTA6P RP11-766F14.2 SLC35D3 ANKRD23 MYOT HAUS1P1 CACNA1S KRT8P13 LINC00265-2P TRDN RP11-541H12.1 ABHD17AP3 MUSTN1 DUSP26 SMCO1 AF224669.3
CD200R1L PPBP TRBV29-1 TRBV30 DCDC2C BP-2171C21.5 CAV3 SOFU1 TREML4 LY6G6F TREML1 HNRNPA1P21 RP11-329A14.1 AL121578.7 RP11-611L7.2 AL672296.1 TRIM55 ABC7-481722F1.1 NCR3 H4C12 GIMAP1-GIMAP5 LTA YIPF7 CNN2P9 MED28P8
RP5-966M1.4 CCR8 INTS4P2 PRKAG3 RP11-1081K18.1 TMEM151B TREM1 FBXO40 NCF1 TACR3 LRRC53 ACTN2 ACTBP8 RPS26P3 TRBV19 LTB PTCRA MYOM2 YBX1P4 CKMT2 AC019206.1 NAT8 ANK1 MYOC RP11-528A10.1
KLHL31 KLF14 AK3P3 TXLNB GYPA WI2-1896O14.1 HHATL SPTA1 ALG1L13P PF4 FABP3 GPR15 RP3-525L6.2 LRIT3 TRIM15 TMOD4 RP4-814D15.2 YWHAEP5 AC096582.9 GYPC GPR25 TRIM54 FAM162B SPHAR MUC22
TRBV20-1 RPL21P44 PXT1 TNFRSF10C RPSAP15 ASB5 BHLHE22 DMTN TRIM10 IL4 TMCC2 FKBP6 NCF1C LST1 HSPA8P15 AC055733.1 SPHKAP RP11-116B13.1 LY6G6D CXCR2 TAFA1 ARPP21 XIRP1 PLN LMX1A
VNN2 RP11-652G5.2 LY75-CD302 MEIKIN TIMP4 LRRC3B GAPDHP42 RBBP4P3 RHAG THEMIS ITLN1 RP1-179N16.3 CLCN1 RNF133 CXCR1 RP11-427P5.3 TAGAP EIF4EBP1P1 GPSM3 RP11-460N20.7 HMGCLL1 SELL HK3 MTLN CTC-224D3.1
TRBV6-5 CALCR CMYA5 CLEC3B TUBB8P7 MGAM MYOZ3 SNCA PGAM2 MEOX2 PAQR9 S100A1 CICP3 CETN4P KCNH7 P2RY13 DOK2 RP4-756H11.5 KCTD8 NT5DC4 RP3-347M6.1 RP1-179P9.3 IP6K3 DEFA8P TREML3P
TSPO2 STX11 DOK3 RP11-379K17.5 FCGR3B LEP PROK2 RP11-411B10.4 RP11-83M16.3 NCF2 OTOF RP11-252I14.2 PCARE C5orf58 RP11-678L1.1 RP11-532F6.2 CCL26 AOAH TRAT1 UGT1A9 AC008592.3 AC104058.1 CD36 HSPB7 MYO1G
RP1-131F15.2 PLEK RIIAD1 NKAIN2 SPMIP2 GDAP1L1 STRADB SLC25A4 CD48 RP1-302G2.5 CASQ2 GIMAP7 WBP1LP2 PEBP4 IGHVII-44-3 BNIP3P11 RXRG PLSCR2 RP11-251G23.2 RP11-365F18.1 SLC25A37 AC019050.1 ADRA1B CLIC5 LRRC39
